Gene list: MP_ABNORMAL_CELLULAR_ATP_LEVEL
Species: Mus musculus
Database: MSigDB 2026.2.Mm, Mammalian Phenotype Ontology
Description: anomaly in the amount of the major energy source adenosine triphosphate inside cells
Exact source: MP:0014244

Members (17):
- AA467197
- Aass (aminoadipate-semialdehyde synthase)
- Acsm3 (acyl-CoA synthetase medium-chain family member 3)
- Ap3b1 (adaptor-related protein complex 3, beta 1 subunit)
- Bcl2l13 (BCL2 like 13)
- Bloc1s4 (biogenesis of lysosomal organelles complex-1, subunit 4, cappuccino)
- Bloc1s5 (biogenesis of lysosomal organelles complex-1, subunit 5, muted)
- Bloc1s6 (biogenesis of lysosomal organelles complex-1, subunit 6, pallidin)
- Cmpk2 (cytidine/uridine monophosphate kinase 2)
- Hps1 (HPS1, biogenesis of lysosomal organelles complex 3 subunit 1)
- Hps3 (HPS3, biogenesis of lysosomal organelles complex 2 subunit 1)
- Hps5 (HPS5, biogenesis of lysosomal organelles complex 2 subunit 2)
- Lyst (lysosomal trafficking regulator)
- Mpig6b (megakaryocyte and platelet inhibitory receptor G6b)
- Otud3 (OTU domain containing 3)
- Rab27a (RAB27A, member RAS oncogene family)
- Tmem225 (transmembrane protein 225)
